GO term: positive regulation of type I interferon-mediated signaling pathway
Species: Homo sapiens
Database: Gene Ontology annotations
Description: Any process that increases the rate, frequency or extent of a type I interferon-mediated signaling pathway.
Identifier: GO:0060340
Synonyms: positive regulation of type I interferon-mediated signalling pathway
Parent terms: is a positive regulation of cytokine-mediated signaling pathway; is a positive regulation of innate immune response; is a regulation of type I interferon-mediated signaling pathway
Regulates: positively regulates type I interferon-mediated signaling pathway
Aspect: biological process
Evidence codes: IBA biological aspect of ancestor; IDA direct assay; IEA electronic annotation; IMP mutant phenotype; ISS sequence or structural similarity

Genes annotated directly (18):
- FADD (Fas associated via death domain): involved in, IMP PMID:21109225
- IKBKE (inhibitor of nuclear factor kappa B kinase subunit epsilon): involved in, IDA PMID:24882218; IEA
- MAVS (mitochondrial antiviral signaling protein): involved in, IDA PMID:16127453; IDA (occurs in mitochondrion) PMID:20451243
- MMP12 (matrix metallopeptidase 12): involved in, IEA
- NLRC5 (NLR family CARD domain containing 5): involved in, IDA PMID:20061403
- RBM47 (RNA binding motif protein 47): involved in, IMP PMID:34160127
- RNF185 (ring finger protein 185): involved in, IDA PMID:28273161
- RNF220 (ring finger protein 220): involved in, ISS
- STING1 (stimulator of interferon response cGAMP interactor 1): involved in, IDA PMID:23910378; IEA
- TBK1 (TANK binding kinase 1): involved in, IEA
- TRIM41 (tripartite motif containing 41): involved in, IDA PMID:29760876
- TRIM56 (tripartite motif containing 56): involved in, IDA PMID:29426904; IBA; IEA
- TRIM6 (tripartite motif containing 6): involved in, IMP PMID:24882218; IEA
- UBE2K (ubiquitin conjugating enzyme E2 K): involved in, IMP PMID:24882218
- USP27X (ubiquitin specific peptidase 27 X-linked): involved in, IDA PMID:31534008
- USP29 (ubiquitin specific peptidase 29): involved in, ISS
- WNT5A (Wnt family member 5A): involved in, IDA PMID:19399181
- ZBP1 (Z-DNA binding protein 1): involved in, IEA; IBA

Complexes and other annotated entities (1):
- STING complex: involved in, IDA PMID:23910378
